OE21
Homo sapiens, Harmonizome dataset Sanger Dependency Map Cancer Cell Line Proteomics

Link: https://cellmodelpassports.sanger.ac.uk/passports/SIDM00478
Set type: cell line
Association: gene-cell line associations by differential expression of genes across cell lines
Measurement: protein expression by mass spectrometry

Higher abundance (100):
- ABCC1 (ATP binding cassette subfamily C member 1 (ABCC1 blood group))
- ACSF3 (acyl-CoA synthetase family member 3)
- AGL (amylo-alpha-1,6-glucosidase and 4-alpha-glucanotransferase)
- AGRN (agrin)
- AHCYL1 (adenosylhomocysteinase like 1)
- ALDH3A2 (aldehyde dehydrogenase 3 family member A2)
- ANO1 (anoctamin 1)
- AP2A2 (adaptor related protein complex 2 subunit alpha 2)
- ARMC10 (armadillo repeat containing 10)
- ASB7 (ankyrin repeat and SOCS box containing 7)
- BOP1 (BOP1 ribosomal biogenesis factor)
- CCDC137 (coiled-coil domain containing 137)
- CLPB (ClpB family mitochondrial disaggregase)
- CNOT3 (CCR4-NOT transcription complex subunit 3)
- COL17A1 (collagen type XVII alpha 1 chain)
- CSNK1A1 (casein kinase 1 alpha 1)
- CWF19L1 (CWF19 like cell cycle control factor 1)
- DDX18 (DEAD-box helicase 18)
- DDX21 (DExD-box helicase 21)
- DHCR7 (7-dehydrocholesterol reductase)
- DHRS7B (dehydrogenase/reductase 7B)
- DHX15 (DEAH-box helicase 15)
- DRC11 (dynein regulatory complex subunit 11)
- EGFR (epidermal growth factor receptor)
- EMC1 (ER membrane protein complex subunit 1)
- ERICH5 (glutamate rich 5)
- EXO1 (exonuclease 1)
- FAIM (Fas apoptotic inhibitory molecule)
- FBXO28 (F-box protein 28)
- FGB (fibrinogen beta chain)
- GNAI3 (G protein subunit alpha i3)
- GPC1 (glypican 1)
- HECTD1 (HECT domain E3 ubiquitin protein ligase 1)
- HNRNPU (heterogeneous nuclear ribonucleoprotein U)
- INTS7 (integrator complex subunit 7)
- ITGA6 (integrin subunit alpha 6)
- ITSN2 (intersectin 2)
- JAM3 (junctional adhesion molecule 3)
- KCTD5 (potassium channel tetramerization domain containing 5)
- KIF20B (kinesin family member 20B)
- KRT1 (keratin 1)
- KRT10 (keratin 10)
- KRT16 (keratin 16)
- KRT17 (keratin 17)
- KRT5 (keratin 5)
- KRT9 (keratin 9)
- LAMA3 (laminin subunit alpha 3)
- LAMB3 (laminin subunit beta 3)
- LAMC2 (laminin subunit gamma 2)
- LAMTOR1 (late endosomal/lysosomal adaptor, MAPK and MTOR activator 1)
- LEMD3 (LEM domain containing 3)
- LRRC8A (leucine rich repeat containing 8 VRAC subunit A)
- LYAR (Ly1 antibody reactive)
- MAP7D3 (MAP7 domain containing 3)
- MEPCE (methylphosphate capping enzyme)
- MYBBP1A (MYB binding protein 1a)
- NEDE (nephropathy, progressive, with deafness)
- NIP7 (nucleolar pre-rRNA processing protein NIP7)
- NOL6 (nucleolar protein 6)
- NOP2 (NOP2 nucleolar protein)
- NUMA1 (nuclear mitotic apparatus protein 1)
- OCIAD2 (OCIA domain containing 2)
- ORC1 (origin recognition complex subunit 1)
- PDE3A (phosphodiesterase 3A)
- PDPR (pyruvate dehydrogenase phosphatase regulatory subunit)
- PEX3 (peroxisomal biogenesis factor 3)
- PHLDA2 (pleckstrin homology like domain family A member 2)
- POLR1E (RNA polymerase I subunit E)
- PPP4R2 (protein phosphatase 4 regulatory subunit 2)
- PRCC (proline rich mitotic checkpoint control factor)
- PRMT3 (protein arginine methyltransferase 3)
- PRPF18 (pre-mRNA processing factor 18)
- PRPF8 (pre-mRNA processing factor 8)
- PRPH (peripherin)
- RBM12B (RNA binding motif protein 12B)
- RBM34 (RNA binding motif protein 34)
- RPL7L1 (ribosomal protein L7 like 1)
- RRM2 (ribonucleotide reductase regulatory subunit M2)
- RRP9 (ribosomal RNA processing 9, U3 small nucleolar RNA binding protein)
- RSL1D1 (ribosomal L1 domain containing 1)
- SEC61G (SEC61 translocon subunit gamma)
- SLC3A2 (solute carrier family 3 member 2)
- SLC75A1 (solute carrier family 75 member 1)
- SLC7A5 (solute carrier family 7 member 5)
- SNORA49 (small nucleolar RNA, H/ACA box 49)
- SRGAP2 (SLIT-ROBO Rho GTPase activating protein 2)
- SRSF10 (serine and arginine rich splicing factor 10)
- STAM (signal transducing adaptor molecule)
- TGFBI (transforming growth factor beta induced)
- THOC2 (THO complex subunit 2)
- TMEM33 (transmembrane protein 33)
- TMOD1 (tropomodulin 1)
- TMX2 (thioredoxin related transmembrane protein 2)
- TOMM20 (translocase of outer mitochondrial membrane 20)
- TRA2B (transformer 2 beta homolog)
- VAMP5 (vesicle associated membrane protein 5)
- VCPIP1 (valosin containing protein interacting protein 1)
- VWA8 (von Willebrand factor A domain containing 8)
- WDR12 (WD repeat domain 12)
- YES1 (YES proto-oncogene 1, Src family tyrosine kinase)

Lower abundance (99):
ABCF2, ARCN1, ASCC2, ATXN2L, BRK1, CAPRIN1, CC2D1A, CDK7, CHORDC1, COQ8B, CPSF6, CSDE1, DCTN1, DENR, EDC4, EEF1B2, EIF1AY, EIF2S1, EIF2S2, EIF2S3, EIF3D, EIF3G, EIF3I, EIF4E, EIF4H,
EWSR1, FAHD2A, FNBP4, G3BP2, GFPT1, GOLGA3, GPS1, HDGF, HMGB3, HUWE1, ILKAP, IRF2BP1, KCTD1, LARP1, LOC100653005, LSM12, LSM14A, LSM14B, LUC7L2, LUC7L3, MED25, MEMO1, METTL16, MICALL1, MRPS6,
NPEPPS, NSFL1C, NTMT1, NUDT5, NUFIP2, OGT, PABPC1, PAIP1, PAXBP1, PEPD, PFDN2, PIH1D1, PPIA, PPP2CA, PRKAR2A, PRKRA, PRRC2C, RBBP7, RHOA, RTCA, RTCB, RTF1, SAP30BP, SNX2, SRP68,
SRSF11, SS18L2, STIP1, SUB1, SUGP2, SUPT7L, TAF15, TMEM259, TNPO1, TPPP, TRAPPC3, TRC-GCA13-1, TRMT61B, TSLIG3A, TTC1, UBA1, VPS29, VPS4B, WNK1, WWP2, YBX1, ZC3H15, ZNF207, ZNF706
